# canavan disease

Organism: Homo sapiens
Source: Harmonizome dataset DISEASES Text-mining Gene-Disease Association Evidence Scores
Set type: disease
Association: gene-disease associations from automated text-mining of biomedical literature
Measurement: association by text-mining

OMIM mapping confirmed by DO. [SN]. (Human Disease Ontology, DOID_3613)

Genes (48):
- ASPA (aspartoacylase)
- AKAP5 (A-kinase anchoring protein 5)
- CACNB3 (calcium voltage-gated channel auxiliary subunit beta 3)
- SLC1A6 (solute carrier family 1 member 6)
- MKRN3 (makorin ring finger protein 3)
- MID1 (midline 1)
- ATP10A (ATPase phospholipid transporting 10A (putative))
- RASGRF1 (Ras protein specific guanine nucleotide releasing factor 1)
- GJC2 (gap junction protein gamma 2)
- PEX2 (peroxisomal biogenesis factor 2)
- ACSS2 (acyl-CoA synthetase short chain family member 2)
- TSPAN7 (tetraspanin 7)
- ASMT (acetylserotonin O-methyltransferase)
- PLP1 (proteolipid protein 1)
- GRM3 (glutamate metabotropic receptor 3)
- MYO5A (myosin VA)
- ASL (argininosuccinate lyase)
- MLC1 (modulator of VRAC current 1)
- LAMA2 (laminin subunit alpha 2)
- CLDN11 (claudin 11)
- GABRB3 (gamma-aminobutyric acid type A receptor subunit beta3)
- ALDH5A1 (aldehyde dehydrogenase 5 family member A1)
- GCDH (glutaryl-CoA dehydrogenase)
- NRTN (neurturin)
- NDN (necdin, MAGE family member)
- HEXA (hexosaminidase subunit alpha)
- FOLH1 (folate hydrolase 1)
- ATP1A2 (ATPase Na+/K+ transporting subunit alpha 2)
- AGL (amylo-alpha-1,6-glucosidase and 4-alpha-glucanotransferase)
- MCOLN1 (mucolipin TRP cation channel 1)
- PTTG1 (PTTG1 regulator of sister chromatid separation, securin)
- BRCA1 (BRCA1 DNA repair associated)
- CRB1 (crumbs cell polarity complex component 1)
- GNE (glucosamine (UDP-N-acetyl)-2-epimerase/N-acetylmannosamine kinase)
- MBP (myelin basic protein)
- NDUFB11 (NADH:ubiquinone oxidoreductase subunit B11)
- RPS19 (ribosomal protein S19)
- MYO7A (myosin VIIA)
- ICAM3 (intercellular adhesion molecule 3)
- PTS (6-pyruvoyltetrahydropterin synthase)
- BBS2 (Bardet-Biedl syndrome 2)
- SLC17A5 (solute carrier family 17 member 5)
- G6PD (glucose-6-phosphate dehydrogenase)
- NR1I2 (nuclear receptor subfamily 1 group I member 2)
- GFAP (glial fibrillary acidic protein)
- GHR (growth hormone receptor)
- CAT (catalase)
- APOC3 (apolipoprotein C3)
